Organism: Sus scrofa
Source: Gene Ontology annotations
Aspect: biological process
Evidence codes: IBA biological aspect of ancestor; IEA electronic annotation

Genes annotated directly (4):
- EDN1 (endothelin 1): involved in, IBA; IEA
- EDN2 (endothelin 2): involved in, IBA; IEA
- EDN3 (endothelin 3): involved in, IBA
- EDNRB (endothelin receptor type B): involved in, IEA

GO term: vein smooth muscle contraction
A process in which force is generated within smooth muscle tissue, resulting in a change in muscle geometry. This process occurs in the vein. Force generation involves a chemo-mechanical energy conversion step that is carried out by the actin/myosin complex activity, which generates force through ATP hydrolysis. The vein is a vessel carrying blood away from the capillary beds.
Identifier: GO:0014826
Parent terms: is a phasic smooth muscle contraction; is a vascular associated smooth muscle contraction
